Organism: Homo sapiens
Source: Enrichr library Elsevier Pathway Collection
Set type: genes taking part in a curated pathway
Resource: http://www.transgene.ru/disease-pathways/

Genes (53):
AGT, AKT1, ATP2A2, BCL2, CACNA1S, CAT, CAV3, CMD1F, DGKZ, FOS, FOXO1, GRB2, GSK3B, IGF1, IGF1R, IL1B, IRS1, JUN, MAPK1, MAPK3, MAPK8, MAST2, MEF2A, MEF2C, MMP2,
MMP9, MTOR, MYOD1, MYOG, NEB, NFATC1, NFKBIA, NOS1, NOS2, PAK1, PDPK1, PTEN, PTK2, PVALB, RAC1, SCN4A, SLC8A1, SOD1, SOD2, SOS1, SRC, SRL, TGFB1, TNF, TRPC1,
TRPV2, TTN, UTRN

Gene set: Muscular Dystrophies
